microRNA set: PALM2-AKAP2
Species: Homo sapiens
Database: miEAA, miRTarBase mature

microRNAs (59):
hsa-miR-190a-3p hsa-miR-511-3p hsa-miR-8485 hsa-miR-223-5p hsa-miR-629-3p hsa-miR-6867-5p hsa-miR-6832-3p hsa-miR-6507-3p hsa-miR-3177-5p hsa-miR-4489 hsa-miR-4491 hsa-miR-3159 hsa-miR-3138 hsa-miR-1470 hsa-miR-4283 hsa-miR-651-5p hsa-miR-6882-3p hsa-miR-7110-3p hsa-miR-4724-3p hsa-miR-211-5p hsa-miR-603 hsa-miR-4657 hsa-miR-6730-3p hsa-miR-299-3p hsa-miR-432-5p
hsa-miR-185-3p hsa-miR-3941 hsa-miR-6791-3p hsa-miR-574-5p hsa-miR-7974 hsa-miR-378a-5p hsa-miR-5011-5p hsa-miR-6829-3p hsa-miR-4685-3p hsa-miR-3613-3p hsa-miR-4287 hsa-miR-6778-3p hsa-miR-98-5p hsa-miR-130b-5p hsa-miR-6083 hsa-miR-4675 hsa-miR-1200 hsa-miR-204-5p hsa-miR-6817-3p hsa-miR-19a-3p hsa-miR-3667-3p hsa-miR-19b-3p hsa-miR-6836-3p hsa-miR-4667-3p hsa-miR-1277-5p
hsa-miR-6873-3p hsa-miR-145-3p hsa-miR-4684-5p hsa-miR-6734-3p hsa-miR-106a-3p hsa-miR-642a-5p hsa-miR-4741 hsa-miR-4800-5p hsa-miR-4279
